# negative regulation of axon regeneration

Organism: Homo sapiens
Source: Harmonizome dataset GO Biological Process Annotations 2025
Set type: biological process
Association: gene-biological process associations from curated gene annotations
Measurement: association by literature curation

Any process that stops, prevents, or reduces the frequency, rate or extent of axon regeneration. (Gene Ontology, GO_0048681)

Genes (7):
CERS2 EPHA4 FIGNL2 INPP5F PTPRS RTN4R RTN4RL1

Link: http://amigo.geneontology.org/amigo/term/GO:0048681
